# neurotensin

Organism: Homo sapiens
Source: Harmonizome dataset GeneRIF Biological Term Annotations
Set type: biological term
Association: gene-biological term associations from literature-supported statements describing functions of genes
Measurement: association by literature curation

A polypeptide that has formula C78H121N21O20. (Chemical Entities of Biological Interest Ontology, CHEBI_7542)

Genes (28):
MARCKS, DRD2, PRKD2, PRKACA, GPR39, SORT1, GIP, ARRB1, MAPK14, NTS, RAP1A, TFAP2A, GHRL, HSPB1, NTSR1, SCT, PRKCD, PYY, GHSR, GCG, CXCL8, MIR21, CCK, MIR155, RAPGEF3,
SLC9A1, PRKD1, NTSR2
